Organism: Mus musculus
Source: miEAA, GO Annotations indirect mature

microRNAs (7):
mmu-miR-122-5p, mmu-miR-324-3p, mmu-miR-15a-5p, mmu-miR-27a-3p, mmu-miR-26a-5p, mmu-miR-503-5p, mmu-let-7b-5p

microRNA set: regulation of neural crest cell differentiation (GO:1905292)
